Organism: Homo sapiens
Source: Enrichr library PhenGenI Association 2021
Set type: genes mapped to variants associated with a trait
Resource: https://www.ncbi.nlm.nih.gov/gap/phegeni

Genes (40):
ADCY2, ADGRB3, BEST1, CUX1, DSCAM, ELOVL2, ELOVL2-AS1, EML1, EXO1, FADS1, FADS2, FADS3, FARP1, FEN1, GCSH, HCG22, HDGFL1, INCENP, LOC101926964, LOC101928191, MIR611, MIR6746, MYRF, NAV2, NINJ1,
PAPOLG, PLXNA2, RAB3IL1, RNA5SP208, RPL21P59, RPL6P18, RPS15P6, RPS26P13, RPS2P37, RUNX1, SYCP2L, TMEM258, TNC, TSHZ3, ZNF536

Set: Eicosapentaenoic Acid
